GO term: regulation of high-density lipoprotein particle assembly
Species: Homo sapiens
Database: Gene Ontology annotations
Description: Any process that modulates the frequency, rate, or extent of high-density lipoprotein particle assembly. High-density lipoprotein particle assembly is the aggregation and arrangement of proteins and lipids to form a high-density lipoprotein particle.
Identifier: GO:0090107
Parent terms: is a regulation of protein-containing complex assembly; is a regulation of multicellular organismal process
Regulates: regulates high-density lipoprotein particle assembly
Child terms with annotated genes: positive regulation of high-density lipoprotein particle assembly (1)
Aspect: biological process
Evidence codes: IEA electronic annotation; IGI genetic interaction; TAS traceable author statement

Genes annotated directly (3):
- ABCA1 (ATP binding cassette subfamily A member 1): involved in, TAS PMID:24097981
- LCAT (lecithin-cholesterol acyltransferase): involved in, IEA
- MIR144 (microRNA 144): involved in, IGI with ABCA1 PMID:24733347
